Disease: rheumatic heart disease
Species: Rattus norvegicus
Database: Rat Genome Database disease ontology annotations
Description: A heart valve disease that is characterized by repeated inflammation with fibrinous repair caused by an autoimmune reaction to Group A beta-hemolytic streptococci (GAS) that results in valvular damage. The cardinal anatomic changes of the valve include leaflet thickening, commissural fusion, and shortening and thickening of the tendinous cords.
Identifier: DOID:0050827
Synonyms: Bouillaud's Disease; Bouillaud disease; Bouillauds Disease; rheumatic carditis; rheumatic heart diseases
Parent terms: is a rheumatic fever; is a heart valve disease
Child terms with annotated genes: rheumatic myocarditis (4)
Evidence codes: IEP expression pattern; IMP mutant phenotype; ISO sequence orthology

Genes annotated directly (20):
- Acta2 (actin alpha 2, smooth muscle): IEP PMID:33179113
- Bax (BCL2 associated X, apoptosis regulator): IEP PMID:33179113
- Cd209d (CD209d molecule): ISO PMID:30261069
- Cd36 (CD36 molecule): ISO PMID:16741676
- Col1a1 (collagen type I alpha 1 chain): IEP PMID:33179113
- Col3a1 (collagen type III alpha 1 chain): IEP PMID:33179113
- Gapdh (glyceraldehyde-3-phosphate dehydrogenase): IEP PMID:26823728
- Igf1 (insulin-like growth factor 1): ISO PMID:16406300
- Inhba (inhibin subunit beta A): IEP PMID:33179113
- Lef1 (lymphoid enhancer binding factor 1): IEP PMID:33179113
- Mir155 (microRNA 155): IMP PMID:31894293
- Mmp9 (matrix metallopeptidase 9): ISO PMID:16406300
- RT1-Ba (RT1 class II, locus Ba): ISO PMID:17559688 | susceptibility, ISO PMID:29029143
- RT1-Bb (RT1 class II, locus Bb): ISO PMID:17578051
- RT1-Db1 (RT1 class II, locus Db1): ISO PMID:17578051 | susceptibility, ISO PMID:16426242
- Snai1 (snail family transcriptional repressor 1): IEP PMID:33179113
- Socs1 (suppressor of cytokine signaling 1): treatment, IEP PMID:31894293
- Twist1 (twist family bHLH transcription factor 1): IEP PMID:33179113
- Zeb1 (zinc finger E-box binding homeobox 1): IEP PMID:33179113
- Zeb2 (zinc finger E-box binding homeobox 2): IEP PMID:33179113

Shown not to apply (1):
- Il10 (interleukin 10): no association, ISO PMID:16043936

Further genes annotated to more specific terms (4):
- Vcam1 (vascular cell adhesion molecule 1)
- Sele (selectin E)
- Icam1 (intercellular adhesion molecule 1)
- Gsn (gelsolin)
